Organism: Sus scrofa
Source: miEAA, miRBase Seed family mature

microRNAs (1):
ssc-miR-155-3p

microRNA set: CCUACAU
